Organism: Homo sapiens
Source: miEAA, GO Annotations indirect mature

microRNAs (28):
hsa-miR-100-5p, hsa-miR-10a-5p, hsa-miR-1227-3p, hsa-miR-130a-3p, hsa-miR-135b-5p, hsa-miR-148a-3p, hsa-miR-152-3p, hsa-miR-155-5p, hsa-miR-199a-5p, hsa-miR-203a-3p, hsa-miR-210-3p, hsa-miR-223-3p, hsa-miR-24-3p, hsa-miR-30b-5p, hsa-miR-335-5p, hsa-miR-425-5p, hsa-miR-455-5p, hsa-miR-498-5p, hsa-miR-5189-3p, hsa-miR-561-5p, hsa-miR-6795-3p, hsa-miR-6826-3p, hsa-miR-6830-5p, hsa-miR-6887-3p, hsa-miR-7154-5p,
hsa-miR-8060, hsa-miR-8080, hsa-miR-99a-5p

microRNA set: abducens nerve formation (GO:0021599)
